Organism: Homo sapiens
Source: Gene Ontology annotations
Aspect: cellular component
Evidence codes: IBA biological aspect of ancestor; IDA direct assay; IEA electronic annotation; IPI physical interaction

Genes annotated directly (5):
- CLP1 (cleavage factor polyribonucleotide kinase subunit 1): part of, IDA PMID:17495927; IPI PMID:34584079; IEA
- TSEN15: part of, IPI PMID:34584079
- TSEN2: part of, IPI PMID:34584079; IEA; IBA
- TSEN34: part of, IPI PMID:34584079; IEA; IBA
- TSEN54: part of, IPI PMID:34584079; IBA

GO term: tRNA-intron endonuclease complex
A protein complex that catalyzes the endonucleolytic cleavage of pre-tRNA, producing 5'-hydroxyl and 2',3'-cyclic phosphate termini, and specifically removing the intron.
Identifier: GO:0000214
Synonyms: SEN complex; tRNA splicing endonuclease complex
Parent terms: is a nuclear protein-containing complex; is a endoribonuclease complex
